# negative regulation of dephosphorylation (GO:0035305)

Organism: Homo sapiens
Source: miEAA, GO Annotations mature

microRNAs (1):
hsa-miR-146a-5p
